microRNA set: GO0046974 histone methyltransferase activity h3 k9 specific
Species: Homo sapiens
Database: miEAA, miRWalk GO mature

microRNAs (10):
hsa-miR-1-3p, hsa-miR-125b-5p, hsa-miR-17-5p, hsa-miR-27b-3p, hsa-miR-30e-5p, hsa-miR-320b, hsa-miR-331-3p, hsa-miR-484, hsa-miR-615-3p, hsa-miR-98-5p
